Familial atrial fibrillation ORPHA:334
Homo sapiens, Enrichr library Orphanet Augmented 2021

Set type: genes associated with a disease
Resource: http://www.orphadata.org/

Genes (122):
- ABCC9 (ATP binding cassette subfamily C member 9)
- ACTC1 (actin alpha cardiac muscle 1)
- ACTN2 (actinin alpha 2)
- ADCY5 (adenylate cyclase 5)
- ALPK3 (alpha kinase 3)
- ANO5 (anoctamin 5)
- ASB10 (ankyrin repeat and SOCS box containing 10)
- ASXL3 (ASXL transcriptional regulator 3)
- ATP1A2 (ATPase Na+/K+ transporting subunit alpha 2)
- C10orf71 (chromosome 10 open reading frame 71)
- C14orf180 (chromosome 14 open reading frame 180)
- CASQ1 (calsequestrin 1)
- CASQ2 (calsequestrin 2)
- CCDC3 (coiled-coil domain containing 3)
- CKM (creatine kinase, M-type)
- CKMT2 (creatine kinase, mitochondrial 2)
- CMYA5 (cardiomyopathy associated 5)
- COX6A2 (cytochrome c oxidase subunit 6A2)
- CSRP3 (cysteine and glycine rich protein 3)
- CTNNA3 (catenin alpha 3)
- DAAM2 (dishevelled associated activator of morphogenesis 2)
- DES (desmin)
- DHRS7C (dehydrogenase/reductase 7C)
- DUSP26 (dual specificity phosphatase 26)
- FABP3 (fatty acid binding protein 3)
- FAM13C (family with sequence similarity 13 member C)
- FILIP1 (filamin A interacting protein 1)
- FNDC5 (fibronectin type III domain containing 5)
- FREM1 (FRAS1 related extracellular matrix 1)
- GATA4 (GATA binding protein 4)
- GATA5 (GATA binding protein 5)
- GATA6 (GATA binding protein 6)
- GJA5 (gap junction protein alpha 5)
- GUCY1A2 (guanylate cyclase 1 soluble subunit alpha 2)
- HAND1 (heart and neural crest derivatives expressed 1)
- HAND2 (heart and neural crest derivatives expressed 2)
- HHATL (hedgehog acyltransferase like)
- HIF3A (hypoxia inducible factor 3 subunit alpha)
- HMGCLL1 (3-hydroxy-3-methylglutaryl-CoA lyase like 1)
- HRC (histidine rich calcium binding protein)
- HSPB3 (heat shock protein family B (small) member 3)
- HSPB7 (heat shock protein family B (small) member 7)
- IGF2 (insulin like growth factor 2)
- ITGA9 (integrin subunit alpha 9)
- KCNA4 (potassium voltage-gated channel subfamily A member 4)
- KCNA5 (potassium voltage-gated channel subfamily A member 5)
- KCNE1 (potassium voltage-gated channel subfamily E regulatory subunit 1)
- KCNE2 (potassium voltage-gated channel subfamily E regulatory subunit 2)
- KCNJ2 (potassium inwardly rectifying channel subfamily J member 2)
- KCNQ1 (potassium voltage-gated channel subfamily Q member 1)
- KLHL41 (kelch like family member 41)
- LDB3 (LIM domain binding 3)
- LMOD1 (leiomodin 1)
- LMOD2 (leiomodin 2)
- MAPK4 (mitogen-activated protein kinase 4)
- MLIP (muscular LMNA interacting protein)
- MYH6 (myosin heavy chain 6)
- MYH7 (myosin heavy chain 7)
- MYL2 (myosin light chain 2)
- MYL3 (myosin light chain 3)
- MYL4 (myosin light chain 4)
- MYL7 (myosin light chain 7)
- MYOCD (myocardin)
- MYOM1 (myomesin 1)
- MYOZ2 (myozenin 2)
- NCAM1 (neural cell adhesion molecule 1)
- NKX2-5 (NK2 homeobox 5)
- NKX2-6 (NK2 homeobox 6)
- NMRK2 (nicotinamide riboside kinase 2)
- NPPA (natriuretic peptide A)
- NPPB (natriuretic peptide B)
- NRAP (nebulin related anchoring protein)
- NUP155 (nucleoporin 155)
- PDLIM3 (PDZ and LIM domain 3)
- PGAM2 (phosphoglycerate mutase 2)
- PGM5 (phosphoglucomutase 5)
- PITX2 (paired like homeodomain 2)
- PLCXD3 (phosphatidylinositol specific phospholipase C X domain containing 3)
- PLN (phospholamban)
- PLPP7 (phospholipid phosphatase 7 (inactive))
- PPP1R12B (protein phosphatase 1 regulatory subunit 12B)
- PPP1R1A (protein phosphatase 1 regulatory inhibitor subunit 1A)
- PPP1R3A (protein phosphatase 1 regulatory subunit 3A)
- PRKG1 (protein kinase cGMP-dependent 1)
- PROX1 (prospero homeobox 1)
- PRSS42P (serine protease 42, pseudogene)
- PRSS44P (serine protease 44, pseudogene)
- PRSS45P (serine protease 45, pseudogene)
- PTH1R (parathyroid hormone 1 receptor)
- PWWP3B (PWWP domain containing 3B)
- RASL12 (RAS like family 12)
- RBFOX1 (RNA binding fox-1 homolog 1)
- RBM20 (RNA binding motif protein 20)
- RNF150 (ring finger protein 150)
- RPL7P3 (ribosomal protein L7 pseudogene 3)
- RUNX1T1 (RUNX1 partner transcriptional co-repressor 1)
- RXRG (retinoid X receptor gamma)
- RYR2 (ryanodine receptor 2)
- SCN1B (sodium voltage-gated channel beta subunit 1)
- SCN2B (sodium voltage-gated channel beta subunit 2)
- SCN3B (sodium voltage-gated channel beta subunit 3)
- SCN4B (sodium voltage-gated channel beta subunit 4)
- SCN5A (sodium voltage-gated channel alpha subunit 5)
- SMPX (small muscle protein X-linked)
- SMTNL2 (smoothelin like 2)
- SMYD1 (SET and MYND domain containing 1)
- SORBS1 (sorbin and SH3 domain containing 1)
- SPHKAP (SPHK1 interactor, AKAP domain containing)
- SPTB (spectrin beta, erythrocytic)
- SRL (sarcalumenin)
- STYXL2 (serine/threonine/tyrosine interacting like 2)
- SYNPO2L (synaptopodin 2 like)
- TNNI3K (TNNI3 interacting kinase)
- TNNT2 (troponin T2, cardiac type)
- TPM1 (tropomyosin 1)
- TRDN (triadin)
- TRIM63 (tripartite motif containing 63)
- TTN (titin)
- UNC45B (unc-45 myosin chaperone B)
- XIRP1 (xin actin binding repeat containing 1)
- XIRP2 (xin actin binding repeat containing 2)
- ZFPM2 (zinc finger protein, FOG family member 2)
